Organism: Homo sapiens
Source: Harmonizome dataset TISSUES Curated Tissue Protein Expression Evidence Scores
Set type: tissue
Association: protein-tissue associations by integrating evidence from manual literature curation
Measurement: association by literature curation

Genes (48):
- AMPD1 (adenosine monophosphate deaminase 1)
- ANGPTL5 (angiopoietin like 5)
- BATF2 (basic leucine zipper ATF-like transcription factor 2)
- BTD (biotinidase)
- CA3 (carbonic anhydrase 3)
- CASQ1 (calsequestrin 1)
- CAVIN4 (caveolae associated protein 4)
- CD8A (CD8 subunit alpha)
- CHMP3 (charged multivesicular body protein 3)
- CHRND (cholinergic receptor nicotinic delta subunit)
- CNN1 (calponin 1)
- CPEB1 (cytoplasmic polyadenylation element binding protein 1)
- CRIP2 (cysteine rich protein 2)
- DECR1 (2,4-dienoyl-CoA reductase 1)
- DLD (dihydrolipoamide dehydrogenase)
- DPF2 (double PHD fingers 2)
- FDFT1 (farnesyl-diphosphate farnesyltransferase 1)
- G3BP1 (G3BP stress granule assembly factor 1)
- GAS2 (growth arrest specific 2)
- HEXIM1 (HEXIM P-TEFb complex subunit 1)
- IVD (isovaleryl-CoA dehydrogenase)
- LMOD3 (leiomodin 3)
- LRRC10 (leucine rich repeat containing 10)
- MAVS (mitochondrial antiviral signaling protein)
- MPDU1 (mannose-P-dolichol utilization defect 1)
- MPZ (myelin protein zero)
- MYOT (myotilin)
- NPR3 (natriuretic peptide receptor 3)
- NRN1 (neuritin 1)
- P2RY2 (purinergic receptor P2Y2)
- PAQR9 (progestin and adipoQ receptor family member 9)
- PCK1 (phosphoenolpyruvate carboxykinase 1)
- PSMD3 (proteasome 26S subunit, non-ATPase 3)
- PXDNL (peroxidasin like)
- RCOR3 (REST corepressor 3)
- RILPL1 (Rab interacting lysosomal protein like 1)
- RRAS2 (RAS related 2)
- SMCO1 (single-pass membrane protein with coiled-coil domains 1)
- SPATS2L (spermatogenesis associated serine rich 2 like)
- TGDS (TDP-glucose 4,6-dehydratase)
- TMEM143 (transmembrane protein 143)
- TRAPPC2L (trafficking protein particle complex subunit 2L)
- UGT2B10 (UDP glucuronosyltransferase family 2 member B10)
- UGT2B11 (UDP glucuronosyltransferase family 2 member B11)
- UGT2B4 (UDP glucuronosyltransferase family 2 member B4)
- WDR41 (WD repeat domain 41)
- ZCCHC9 (zinc finger CCHC-type containing 9)
- ZNF644 (zinc finger protein 644)

Set: pericardium
1: The conical sac of serous membrane that encloses the heart and the roots of the great blood vessels of vertebrates. 2: A cavity or space that contains the heart of an invertebrate and in arthropods is a part of the hemocoel. (BRENDA Tissue and Enzyme Source Ontology, BTO_0000717)
